# MINAPRINE HYDROCHLORIDE

Organism: Homo sapiens
Source: Harmonizome dataset DGIdb Drug Targets 2026
Set type: drug
Association: protein-drug associations by data aggregation and curation
Measurement: association by data aggregation

Genes (8):
MAOA, ACHE, HTR2B, HTR2C, DRD1, CHRM1, HTR2A, DRD2

Link: https://dgidb.org/results?searchType=drug&searchTerms=MINAPRINE HYDROCHLORIDE
